Organism: Homo sapiens
Source: ChEA3, Enrichr query co-occurrence library
Content: the 300 genes that most often appear with the factor in gene lists submitted for enrichment analysis

Co-occurring genes (299):
S100A9 S100A8 DLEC1 FOS EGR1 TINAGL1 IL1B BHLHE40 PLPPR3 AURKB LCN2 CEBPD ALOX5AP MMP9 RGS18 CXXC1 S100A4 CA2 CXCL10 SRGN CD36 CXCR4 CEBPB CSF3R JUNB
HECA LYL1 PYGL MYC LGALS13 E2F2 THBS1 IFITM1 SELL SLC2A3 HOOK3 TGM2 RGS2 CDKN1A LONP1 FGR TGFBI CPA4 MYB IFIT3 SPI1 IRF7 FCER1G JUN TAL1
TXNIP PTP4A3 BCL3 MAFB NCF4 TENT5C SNCA DDIT4 SLPI IFITM3 KLF4 SGK1 LMO2 HOOK2 DDR2 FPR1 CD14 NCF2 ANK1 SLC16A3 DUSP12 ALAS2 RSAD2 ANXA1 ITGB2
NCOA3 HMOX1 GDF15 SLC40A1 CORO1A IRF1 SLC25A37 ATF3 CEBPA DUSP6 LGALS3 BCL6 LRG1 IL1R2 CYP1B1 SOCS3 PLEK SLC4A1 CCL5 GATA1 VCAN KLF1 S100A6 RAC2 HCK
IL1RN GADD45A STAT1 CXCR2 ID2 PXDN LAPTM5 GBP2 AQP7 TOX4 G0S2 NAPSA FPR2 BLVRB ZFP36 ADM TIMP1 MYO1F SOAT2 LTF TYROBP ID1 C3 CD74 IER3
FOSB PRDM1 GATA2 HOOK1 CCR1 MXD1 APOE ISG15 CD44 PTGS2 PLAUR IFIT2 LGALS1 PTGS1 CST7 PLBD1 ADAM8 ITGAM PDZK1IP1 RGCC SERPINE1 CSTB GLIPR2 EGR2 RUNX1
F13A1 VIM MPO TNFAIP2 TREM1 ISG20 ALPL CITED2 PADI4 TOP2A UBE2L6 TLR2 CD9 SLC7A5 TBXAS1 SLC11A1 GYPC ICAM1 NFIL3 ANXA3 ETS2 SLC2A1 TUBA4A FYB1 ANGPTL4
NFKBIA SEPSECS IFITM2 KLF6 BST1 MKI67 ADGRG1 IFIT1 GFI1B IL6 ADRB2 RIPOR2 C5AR1 SORL1 ANXA2 BTG2 FGL2 XK GMPR CD52 KLF2 H1-2 LRIG1 ITGA5 CLEC4E
MT2A FABP5P1 CCL2 TNFAIP3 NR4A1 RRM2 ALOX5 DYSF EMP3 TSC22D3 LTB TNFSF10 CXCL2 KCNN4 STAT4 MRTFA CYBB ARHGDIB HMGB2 ID3 IKZF1 FES STAT3 CHAMP1 GADD45B
MCEMP1 MX1 ITM2C FOSL2 CELSR1 HHEX SEMA4A UCP2 LPL ABCA1 EFNA2 FAM117A MAFF SAMSN1 DUSP2 PRKAR2B EMILIN2 FN1 UPP1 TESC HEMGN PPARG CLEC4D NDRG1 IFI44
COTL1 TFRC HSPB1 MMP25 CLU QPCT GSN LY6E CCND3 DHRS3 NKG7 CRISPLD2 ETS1 MYO1G SELENBP1 PKN1 FKBP5 CAPG CTSS CISH OASL ALDH1A1 SERPINB2 NIBAN1 GCA
FXYD5 IGSF6 SELPLG CNRIP1 ITGAL CSF2RB TNFRSF1B MGST1 PGLYRP1 IRF8 CFD MXI1 SLC7A11 LSP1 ZBTB16 GLRX SERPINE2 TSPO IQGAP2 PF4 FADS1 IL7R LMNA MGLL

Transcription factor: NFE2 (nuclear factor, erythroid 2)
